Organism: Xenopus tropicalis
Source: Alliance of Genome Resources disease annotations
Evidence codes: IEA electronic annotation

Associated genes (1):
- mecp2 (methyl-CpG binding protein 2): implicated via orthology, IEA based on MECP2 (Hsa)

Disease: X-linked intellectual disability-psychosis-macroorchidism syndrome
A syndromic X-linked intellectual disability characterized by moderate intellectual deficit, manic-depressive psychosis, pyramidal signs and macroorchidism that has material basis in mutation in the MECP2 gene on chromosome Xq28.
Identifier: DOID:0060827
Synonyms: INTELLECTUAL DEVELOPMENTAL DISORDER, X-LINKED, SYNDROMIC 16; Lindsay-Burn syndrome; mental retardation with psychosis, pyramidal signs, and macroorchidism; MRX16; MRX79; MRXS13
Parent terms: is a syndromic X-linked intellectual disability; is a syndrome; is a psychotic disorder; is a Muscle Spasticity
